transmembrane ascorbate ferrireductase activity
Sus scrofa, Gene Ontology annotations

Oxidation of Fe(3+) to Fe(2+) on the outer side of a membrane coupled to the reduction of L-ascorbate to monodehydro-L-ascorbate radical on the inner side of a membrane. Electrons get transferred across the membrane during the reaction.

Identifier: GO:0140571
Synonyms: ascorbate-cytochrome b5 reductase activity; L-ascorbate-cytochrome-b5 reductase activity; L-ascorbate:ferricytochrome-b5 oxidoreductase activity
Parent terms: is a oxidoreduction-driven active transmembrane transporter activity; is a oxidoreductase activity, acting on metal ions
Aspect: molecular function
Evidence codes: IBA biological aspect of ancestor; IEA electronic annotation

Genes annotated directly (4):
- CYB561D2 (cytochrome b561 family member D2): enables, IEA
- CYB561D1 (cytochrome b561 family member D1): enables, IEA
- CYB561A3 (cytochrome b561 family member A3): enables, IEA; IBA
- CYBRD1 (cytochrome b reductase 1): enables, IEA
